Organism: Mus musculus
Source: miEAA, NPInter mature

microRNAs (18):
mmu-miR-141-3p, mmu-miR-183-3p, mmu-miR-1958, mmu-miR-200a-3p, mmu-miR-297a-3p, mmu-miR-297b-3p, mmu-miR-297c-3p, mmu-miR-33-3p, mmu-miR-362-3p, mmu-miR-423-3p, mmu-miR-425-3p, mmu-miR-466a-3p, mmu-miR-466b-3p, mmu-miR-466c-3p, mmu-miR-466e-3p, mmu-miR-489-3p, mmu-miR-7a-1-3p, mmu-miR-879-3p

microRNA set: Slc19a2
